GO term: female pronucleus assembly
Species: Drosophila melanogaster
Database: Gene Ontology annotations
Description: Assembly of the haploid nucleus of the unfertilized egg.
Identifier: GO:0035038
Parent terms: is a nucleus organization; is a organelle assembly; part of single fertilization
Aspect: biological process
Evidence codes: IMP mutant phenotype

Genes annotated directly (2):
- alphaTub67C (alpha-Tubulin at 67C): involved in, IMP PMID:9044053
- Hus1-like (Hus1-like): involved in, IMP PMID:17327271
